# identical protein binding (GO:0042802)

Organism: Arabidopsis thaliana
Source: miEAA, GO Annotations indirect mature

microRNAs (1):
ath-miR172b-3p
